Organism: Homo sapiens
Source: ChEA3 tissue library, cervix
Content: genes co-expressed with the factor in samples of this tissue

Co-expressed genes (300):
APBB1IP, CCDC175, MMP25, ANKRD62, LYPLAL1, DUSP19, IRAG2, TPTE2P2, HOATZ, GCA, CR1, R3HDM2P2, SMIM26, KRT23, LILRB5, ZNF267, MED4, MPEG1, ZNF662, CLECL1, GPR65, CD48, TNF, TMEM35B, ZNF626,
PLBD1, ARHGEF15, CCL3, SELL, FAM186A, RPL7P32, Z97634.3, CXCL14, HPGD, RP11-364B6.2, RP11-52B19.10, GABARAP, RPSAP36, TREM1, SRGN, ADGRE3, CASS4, AC025750.7, NMNAT1, ARAP2, IRAK3, DPH3, PELI1, SCN7A, CH17-60O17.11,
IGHVII-44-2D, HCAR2, TRAC, NPL, AL592183.1, MAL, OSM, CXCR1, PLEK, ZNF536, ELMO1, AC096775.2, AC010980.2, NAMPTP1, NHSL2, PECAM1, TANK, BAZ2B, CASP1, AQP9, FAM161B, LILRA3, FRRS1L, HSD17B11, TZMP1,
LILRA6, EPHB1, FGGY, C7, FBXO6, G0S2, LAP3, MNDA, LRRC77P, CSF3R, RAP1BP1, MKNK1, CCL4, FPR1, CDC42EP3, CXCR2, PIK3AP1, SNAP23, BCL2A1, ZNF969P, PHACTR1, KCNJ15, QTMAN, LGALS17A, COX16,
OOSP1, CLEC2B, GCNT4, C3orf86P, ADAMTS7P4, FPR2, TNFSF8, APOBEC3G, ACTG1P17, RNF13, ALOX5AP, MDH1B, CLEC7A, RP11-209M4.1, CYRIA, LILRB2, GMFG, PTGS2, AK9, CHST7, VNN3P, DCDC1, AOC4P, MRPL33, ICA1,
VCF2, ZKSCAN7, IFNG, CDC42P5, LILRA1, FAM157A, GRM3, RP11-128B16.5, CMTM2, RP11-532L16.1, PIGBOS1, TMEM258, RAMAC, RP11-570L14.1, SLC8A1, NSUN6, MEFV, NBDY, ADAMDEC1, KRTAP9-6, ZNF708, FTLP6, PTPRC, VNN2, PDLIM1P4,
AL513523.1, AL513523.2, CH17-8C20.5, BSND, MXD1, S100A12, DGAT2, C3orf70, RP11-466F5.3, ZNF43, CCL3L3, MRPS18C, CTD-2547L16.3, BNIP3P37, MANSC1, PILRA, STAT4, DNAH10OS, GPR84, LY96, TLR2, TRAF3IP3, DISC1, ZNF583, RPS18P13,
LYL1, SDCBP, CATSPERB, HSPE1P10, DEFA1, AC005176.2, AC092155.1, QPCT, EVI2B, LRRC37A11P, RNASET2, LYVE1, PLAUR, FCGR3B, APOBEC3F, AMY1A, EIF1B, TMEM71, FCAR, TLR4, LILRA5, PAIP2, LILRB1, TMEM17, RASSF2,
ZNF385C, RP13-93L13.2, GNG2, CKLF-CMTM1, SERPINA1, MS4A4A, RNASE2, SIGLEC10, IFITM2, RHOH, RPL21P126, CARD16, CD53, ITGAL, NAMPT, TMEM256, S100A8, CFAP92, SMIM8, ARG1, RP11-260N14.1, ST20, BCL2L15, RGS2, TPH1,
DIPK2B, CCL4L2, TNFSF13B, IL1B, TREML4, CD200, TAGAP, FABP5, AC107983.4, NOP10, CLEC4D, TNR, SASH3, TUBA3E, SINHCAFP3, PPBP, SLC38A6, ZNF429, PRKCH, PKD2L2, EAF2, ATAD3C, KATNBL1, C3AR1, ACSL1,
TMEM191C, ZNF766, CXCL16, DOCK2, CAMK2B, SERPINB10, RUBCNL, RP11-444E17.6, PABPC3, CHN2, MTND5P32, MAP3K1, AC005281.1, TMEM169, DISP2, NINJ2, ANXA4, FTH1P10, TMF1, CKLF, RP11-507M3.1, RPL34P26, CCL7, GBP2, IL2RA,
SLAMF1, KLRB1, CYTIP, CLEC4E, BMPR1B, SLC30A2, EVI2A, IL1RN, TECPR2, AMZ2P1, LASP1NB, SAT1, LCP1, CYB5A, FRMPD3, RPL24P8, LRG1, CADM1, RPL21P44, KSR2, IL6, MEF2C, MGAT4A, RPS7P15, HCLS1

Transcription factor: SP140 (SP140 nuclear body protein)
